ubiquitin-dependent protein catabolic process via the multivesicular body sorting pathway
Canis lupus familiaris, Gene Ontology annotations

The chemical reactions and pathways resulting in the breakdown of a protein or peptide covalently tagged with ubiquitin, via the multivesicular body (MVB) sorting pathway; ubiquitin-tagged proteins are sorted into MVBs, and delivered to a lysosome/vacuole for degradation.

Identifier: GO:0043162
Synonyms: ubiquitin-dependent protein breakdown via the multivesicular body pathway; ubiquitin-dependent protein catabolic process via the MVB pathway; ubiquitin-dependent protein catabolism via the MVB pathway; ubiquitin-dependent protein degradation via the multivesicular body pathway
Parent terms: is a ubiquitin-dependent protein catabolic process
Child terms with annotated genes: protein transport to vacuole involved in ubiquitin-dependent protein catabolic process via the multivesicular body sorting pathway (6)
Aspect: biological process
Evidence codes: IBA biological aspect of ancestor; IEA electronic annotation

Genes annotated directly (4):
- LOC102154185 (ubiquitin-associated protein 1-like): involved in, IEA; IBA
- UBAP1 (ubiquitin associated protein 1): involved in, IEA; IBA
- UBAP1L (ubiquitin associated protein 1 like): involved in, IEA; IBA
- VPS4A (vacuolar protein sorting 4 homolog A): involved in, IBA

Genes annotated directly: involved in, IEA (12):
- CHMP1A (charged multivesicular body protein 1A)
- CHMP2A (charged multivesicular body protein 2A)
- CHMP2B (charged multivesicular body protein 2B)
- CHMP3 (charged multivesicular body protein 3)
- CHMP4A (charged multivesicular body protein 4A)
- CHMP4C (charged multivesicular body protein 4C)
- CHMP7 (charged multivesicular body protein 7)
- NEDD4 (NEDD4 E3 ubiquitin protein ligase)
- PLAA (phospholipase A2 activating protein)
- PTPN23 (protein tyrosine phosphatase non-receptor type 23)
- TSG101 (tumor susceptibility 101)
- VPS28 (VPS28 subunit of ESCRT-I)

Genes annotated directly: involved in, IBA; IEA (4):
VPS37C VPS37D VPS37A VPS37B

Further genes annotated to more specific terms (4):
SNF8 STAM VPS25 VPS36
